# Legius syndrome

Organism: Homo sapiens
Source: Enrichr library Rare Diseases GeneRIF Gene Lists
Set type: genes associated with a disease
Resource: https://www.ncbi.nlm.nih.gov/gene/about-generif

Genes (11):
MAPK1 KIT BRAF NF1 KITLG CBL FGFR3 KRAS SPRED1 PTPN11 HRAS
